spindle elongation (GO:0051231)
Drosophila melanogaster, FlyEnrichr library GO Biological Process GeneRIF Predicted zscore

Set type: genes predicted for the term from their co-expression with genes already linked to it

Genes (27):
BubR1, Cap-D2, cmet, cnk, Dcr-1, emb, Ge-1, Iswi, mei-41, Myb, Nup153, Nup154, Nup214, Nup358, Nup98-96, pav, pds5, Polr2A, rig, rod, scny, snama, Spc105R, sti, Sym,
woc, XNP
